Organism: Homo sapiens
Source: DisGeNET, all sources
Class: Disease or Syndrome

Score below 0.1, mostly text-mined (7):
C4BPA, IL6, PRNP, PRDX2, IKBKG, ABCB6, CARD14

Disease: Lichen striatus
UMLS: C0263374
